Organism: Schizosaccharomyces pombe
Source: PomBase single-locus phenotype annotations

Genes whose perturbation gives this phenotype (1):
- exg1 (cell wall glucan 1,6-beta-glucosidase Exg1): exg1-WT-inverted (fusion_or_chimera, Not assayed or wild type, Chromatin immunoprecipitation experiment) PMID:33771877

Phenotype: normal protein distribution along RNA polymerase II-transcribed genes during mitotic metaphase
A cell phenotype observed in the vegetative growth phase of the life cycle in which the distribution of a protein localized to chromatin along the length of genes that can be transcribed by RNA polymerase II is normal (i.e. indistinguishable from wild type) during metaphase of the mitotic cell cycle.
Identifier: FYPO:0007730
Synonyms: normal protein distribution across RNA polymerase II-transcribed genes during mitotic metaphase; normal protein distribution along RNA polymerase II-regulated genes during mitotic metaphase; normal protein distribution along RNA polymerase II-transcribed genes during metaphase during vegetative growth; normal protein distribution along RNA polymerase II-transcribed genes during metaphase of mitotic cell cycle; normal protein distribution in chromatin along RNA polymerase II-transcribed genes during mitotic metaphase; normal protein localization to chromatin along RNA polymerase II-transcribed genes during mitotic metaphase
Parent terms: is a normal protein distribution along RNA polymerase II-transcribed genes
